Organism: Homo sapiens
Source: ChEA3 tissue library, breast
Content: genes co-expressed with the factor in samples of this tissue

Co-expressed genes (300):
BICRAL, SMARCA2, KMT2E, USF3, CREBBP, ZC3H6, PPP1R12B, FOXO3, PER2, EIF4E3, CD302, ITSN2, MRTFB, PRDM2, PDZRN3, SNRK, PER3, ARHGEF6, BRD10, NFIA, GNAQ, ATF7, ASH1L, MEF2C, R3HDM2,
EPS15, ITGA9, PDLIM3, AKAP13, HERC1, KLF11, NIPBL, AFTPH, RERE, THRB, LPP, MTRNR2L6, CHD9, UTRN, MTMR10, PBX1, HLF, SSPN, IGSF10, TNRC6C, SASH1, LMOD1, MED12, SPARCL1, ATF7IP,
CEP68, ARID5B, SP2, CEP350, HIPK3, EP300, MARF1, PARD3B, ARRB1, ZEB2, DENND4C, PECAM1, ZNF33A, RUNX1T1, INO80D, MAGI1, F8, CBX7, GAB1, MFAP4, ERV3-1, ELAPOR1, GIMAP6, RAI2, EMCN,
A2M, SERPING1, AQP1, MTRNR2L8, ZNF641, NOL4L, ARB2A, LDB2, NFAT5, EPB41, FLI1, ARNT, EGR2, NHSL2, TCF4, ARID2, MAP3K2, NFIB, DCHS1, FMO2, CRTC3, TBC1D5, SELENOP, BAZ2B, CREBRF,
CCNI, ATAD2B, IGF1, PTPN18, MYH11, CLMN, SP1, RESF1, DYRK1A, MYLK, SECISBP2, ACTA2, ECM2, FNBP1L, KLF9, UBN2, IQGAP2, SOS1, ZNF521, FRY, BEX4, JMJD1C, TGFBR3, RREB1, MTURN,
FXYD6, NCOA2, GCC2, COL14A1, EIF4EBP2, PTPRB, NCOR1, MAN2A2, EBF1, LRRC32, PIK3R1, ATXN7L1, PHF3, GNG2, CXCL12, LRIG1, ARID1B, HLA-E, HEATR5B, CELF2, ARSD, TTC3, TCF7L2, MAML3, AGO4,
CSF1R, FILIP1L, AVPR1A, PRKG1, PKP4, GAS7, SPEN, ATRX, MTRNR2L10, RHOU, ATXN1, CTSO, PRELP, ZNF25, FES, CREB1, MBNL2, ADRA2A, SYNE2, BMPR2, CD34, WIPF1, CD93, SLIT3, CMYA5,
GSN, MARCHF8, RASSF2, CYYR1, TSPAN18, KCTD12, SETBP1, KMT2A, CALCOCO1, DCN, EFCAB14, TM4SF18, CD36, MPDZ, PDGFD, ITPR2, GIMAP8, GOLGB1, OGN, KIAA1217, ZNF236, SNX29, N4BP2L1, CNTRL, PHC3,
RHOB, MEF2A, JAM2, ADAMTS5, ETV6, C1orf198, GRK3, CPED1, PRKAR2B, SMOC2, JAK2, TEK, PCMTD1, ANGPTL1, ZBTB14, TNS1, AKAP9, RP11-1113L8.6, MINDY1, DTNB, PHF21A, NOSTRIN, ZBTB20, CDH5, CNN1,
ALMS1, ITPKB, ADGRA2, MKLN1, ISM1, USP34, RAPGEF5, TNN, KAT6B, ZNF652, ADPRH, P2RY14, FXYD1, RNF38, GNG7, LAMA2, TET2, GIMAP7, BPTF, PPM1A, CX3CR1, IRAG1, RALGAPA1, RBL2, SECISBP2L,
CYBB, PDS5B, ZBTB34, LCP2, STK17B, KANSL1, ANKRD17, ZNF292, PPM1L, MTRNR2L1, MAGI3, SRCAP, PUM2, PODN, MTRNR2L12, HELZ, STAM2, KDM6A, VEGFD, TRAPPC9, VWF, DOCK8, CPXM2, CASP2, RGL1,
SEMA3G, CTC-435M10.3, TXNIP, RO60, CYRIA, C1orf115, MBNL3, SCAF11, XRN1, CCDC7, TNS2, LATS1, CCSER2, PDK2, CREBL2, KMT2C, KALRN, PEAR1, SYNPO2, TRPS1, USP51, ZNF91, HIVEP1, ZNF106, SH2D3C

Transcription factor: NCOA1 (nuclear receptor coactivator 1)
